Disease: patterned macular dystrophy
Species: Rattus norvegicus
Database: Rat Genome Database disease ontology annotations
Description: A macular degeneration characterized by abnormal accumulation of lipofuscin in the retinal pigment epithelium in a distinct pattern, patterns include; reticular ('fishnet-like'), macroreticular ('spider-shaped'), and butterfly-shaped.
Identifier: DOID:0060863
Synonyms: butterfly dystrophy of retinal pigment epithelium; butterfly-shaped pigmentary macular dystrophy; butterfly-shaped pigment dystrophy of the fovea; patterned dystrophy of retinal pigment epithelium
Parent terms: is a dystrophies primarily involving the retinal pigment epithelium; is a macular degeneration
Child terms with annotated genes: patterned macular dystrophy 2 (1); patterned macular dystrophy 3 (1); patterned macular dystrophy 1 (1)
Evidence codes: ISO sequence orthology

Genes annotated directly (4):
- Ctnna1 (catenin alpha 1): ISO from CTD PMID:26691986
- Htra1 (HtrA serine peptidase 1): susceptibility, ISO PMID:22893068
- Mapkapk3 (MAPK activated protein kinase 3): ISO from CTD
- Prph2 (peripherin 2): ISO from CTD; ISO from ClinVar PMID:10627133; ISO PMID:15370544; 3 more
